GO term: thiamine transmembrane transport
Species: Rattus norvegicus
Database: Gene Ontology annotations
Description: The process in which thiamine is transported across a membrane. Thiamine is vitamin B1, a water soluble vitamin present in fresh vegetables and meats, especially liver.
Identifier: GO:0071934
Synonyms: thiamin transmembrane transport; thiamine membrane transport; vitamin B1 transmembrane transport
Parent terms: is a thiamine transport; is a vitamin transmembrane transport; is a azole transmembrane transport; is a pyrimidine-containing compound transmembrane transport
Child terms with annotated genes: thiamine pyrophosphate transmembrane transport (3)
Aspect: biological process
Evidence codes: IEA electronic annotation; ISO sequence orthology; ISS sequence or structural similarity

Genes annotated directly (5):
- Slc19a2 (solute carrier family 19 member 2): involved in, IEA; ISO
- Slc47a1 (solute carrier family 47 member 1): involved in, IEA
- Slc22a1 (solute carrier family 22 member 1): involved in, ISS; IEA; ISO
- Slc22a2 (solute carrier family 22 member 2): involved in, ISS; ISO
- Slc19a3 (solute carrier family 19 member 3): involved in, ISO

Further genes annotated to more specific terms (3):
Slc25a19, Slc25a19l1, Slc44a4
